# nonsyndromic congenital nail disorder 8

Organism: Homo sapiens
Source: Rat Genome Database disease ontology annotations
Evidence codes: EXP inferred from experiment; IAGP association of genotype and phenotype

A nonsyndromic congenital nail disorder that is characterized by dystrophy of the toenails only.

Genes annotated directly (1):
- COL7A1 (collagen type VII alpha 1 chain): EXP from CTD; IAGP from OMIM; IAGP from ClinVar PMID:10084325; 17 more

Identifier: DOID:0080086
Synonyms: isolated toenail dystrophy; NDNC8
Parent terms: is a autosomal dominant disease; is a nonsyndromic congenital nail disorder
